# Protein Deficiency

Organism: Homo sapiens
Source: DisGeNET, all sources
Class: Disease or Syndrome

Score 0.3 or more (3):
- CAT (catalase)
- GSR (glutathione-disulfide reductase)
- SOD1 (superoxide dismutase 1)

Score 0.1 to 0.3 (8):
- INSR (insulin receptor)
- MT-CYB (mitochondrially encoded cytochrome b)
- STMN1 (stathmin 1)
- MRC1 (mannose receptor C-type 1)
- SMN1 (survival of motor neuron 1, telomeric)
- SMN2 (survival of motor neuron 2, centromeric)
- SNRPN (small nuclear ribonucleoprotein polypeptide N)
- SNURF (SNRPN upstream open reading frame)

Score below 0.1, mostly text-mined (114):
- CAPN3 (calpain 3)
- TP53 (tumor protein p53)
- C4A (complement C4A (Chido/Rodgers blood group))
- C4B (complement C4B (Chido/Rodgers blood group))
- LAMP2 (lysosome associated membrane protein 2)
- MLH1 (mutL homolog 1)
- APAF1 (apoptotic peptidase activating factor 1)
- ASS1 (argininosuccinate synthase 1)
- ATM (ATM serine/threonine kinase)
- LRBA (LPS responsive beige-like anchor protein)
- CDKN2A (cyclin dependent kinase inhibitor 2A)
- F5 (coagulation factor V)
- FXN (frataxin)
- HADH (hydroxyacyl-CoA dehydrogenase)
- MSH2 (mutS homolog 2)
- MTAP (methylthioadenosine phosphorylase)
- PIGA (phosphatidylinositol glycan anchor biosynthesis class A)
- PTEN (phosphatase and tensin homolog)
- SGCA (sarcoglycan alpha)
- WRN (WRN RecQ like helicase)
- DYSF (dysferlin)
- ISCU (iron-sulfur cluster assembly enzyme)
- ARMS2 (age-related maculopathy susceptibility 2)
- C4B_2 (complement component 4B (Chido/Rodgers blood group), copy 2)
- ACADVL (acyl-CoA dehydrogenase very long chain)
- AGTR1 (angiotensin II receptor type 1)
- ALB (albumin)
- ABCD1 (ATP binding cassette subfamily D member 1)
- ALDH1A1 (aldehyde dehydrogenase 1 family member A1)
- APP (amyloid beta precursor protein)
- FAS (Fas cell surface death receptor)
- ARSA (arylsulfatase A)
- BRAF (B-Raf proto-oncogene, serine/threonine kinase)
- CASQ2 (calsequestrin 2)
- CAV3 (caveolin 3)
- SCARB1 (scavenger receptor class B member 1)
- CD38 (CD38 molecule)
- CDH1 (cadherin 1)
- CEBPA (CCAAT enhancer binding protein alpha)
- CEBPB (CCAAT enhancer binding protein beta)
- COX8A (cytochrome c oxidase subunit 8A)
- CPD (carboxypeptidase D)
- CTNNB1 (catenin beta 1)
- CYB5R3 (cytochrome b5 reductase 3)
- DMD (dystrophin)
- EHHADH (enoyl-CoA hydratase and 3-hydroxyacyl CoA dehydrogenase)
- EMD (emerin)
- ERN1 (endoplasmic reticulum to nucleus signaling 1)
- F2 (coagulation factor II, thrombin)
- F8 (coagulation factor VIII)
- F9 (coagulation factor IX)
- FGF10 (fibroblast growth factor 10)
- FMR1 (fragile X messenger ribonucleoprotein 1)
- GATA1 (GATA binding protein 1)
- GFER (growth factor, augmenter of liver regeneration)
- GNAS (GNAS complex locus)
- CFH (complement factor H)
- SP110 (SP110 nuclear body protein)
- IFNG (interferon gamma)
- IGHMBP2 (immunoglobulin mu DNA binding protein 2)
- IL10 (interleukin 10)
- ITK (IL2 inducible T cell kinase)
- LDLR (low density lipoprotein receptor)
- LMNA (lamin A/C)
- LOXL1 (lysyl oxidase like 1)
- MTHFR (methylenetetrahydrofolate reductase)
- MMUT (methylmalonyl-CoA mutase)
- MYOD1 (myogenic differentiation 1)
- PIK3CA (phosphatidylinositol-4,5-bisphosphate 3-kinase catalytic subunit alpha)
- PLP1 (proteolipid protein 1)
- PMS2 (PMS1 homolog 2, mismatch repair system component)
- POLE (DNA polymerase epsilon, catalytic subunit)
- PROS1 (protein S)
- PTCH1 (patched 1)
- REN (renin)
- SGCG (sarcoglycan gamma)
- SLC2A1 (solute carrier family 2 member 1)
- SLC4A1 (solute carrier family 4 member 1 (Diego blood group))
- TRIM21 (tripartite motif containing 21)
- STAT1 (signal transducer and activator of transcription 1)
- STAT3 (signal transducer and activator of transcription 3)
- STAT4 (signal transducer and activator of transcription 4)
- SURF1 (SURF1 cytochrome c oxidase assembly factor)
- TAP2 (transporter 2, ATP binding cassette subfamily B member)
- TNXB (tenascin XB)
- VCP (valosin containing protein)
- ARID1A (AT-rich interaction domain 1A)
- HIP1R (huntingtin interacting protein 1 related)
- INA (internexin neuronal intermediate filament protein alpha)
- PDLIM1 (PDZ and LIM domain 1)
- KL (klotho)
- KLF1 (KLF transcription factor 1)
- CORIN (corin, serine peptidase)
- OGA (O-GlcNAcase)
- VPS45 (vacuolar protein sorting 45 homolog)
- SATB2 (SATB homeobox 2)
- SMCHD1 (structural maintenance of chromosomes flexible hinge domain containing 1)
- CD274 (CD274 molecule)
- BLNK (B cell linker)
- AK3 (adenylate kinase 3)
- TNNI3K (TNNI3 interacting kinase)
- ABHD5 (abhydrolase domain containing 5, lysophosphatidic acid acyltransferase)
- SBDS (SBDS ribosome maturation factor)
- TM6SF2 (transmembrane 6 superfamily member 2)
- NUFIP2 (nuclear FMR1 interacting protein 2)
- PRSS22 (serine protease 22)
- ELOVL1 (ELOVL fatty acid elongase 1)
- COLEC11 (collectin subfamily member 11)
- DOCK8 (dedicator of cytokinesis 8)
- FAM161A (FAM161 centrosomal protein A)
- HYCC1 (hyccin PI4KA lipid kinase complex subunit 1)
- ZFPM1 (zinc finger protein, FOG family member 1)
- HAPLN4 (hyaluronan and proteoglycan link protein 4)
- H3P10 (H3 histone pseudogene 10)

UMLS: C0033626
